TG(18:1(9Z)/20:2n6/20:1(11Z))
Homo sapiens, Harmonizome dataset HMDB Metabolites of Enzymes

Link: http://www.hmdb.ca/metabolites/HMDB50042
Set type: metabolite
Association: protein-metabolite associations by manual literature curation
Measurement: association by literature curation

Genes (34):
LIPA, APOB, APOA1, DGAT1, PNLIPRP2, CEL, LIPF, LIPC, LPL, APOA5, CES1, PNLIP, PNPLA4, PNPLA3, MTTP, MOGAT3, MOGAT1, CD36, APOC3, CETP, MOGAT2, CPT2, LIPE, APOE, PNLIPRP1,
DGAT2, P4HB, PLB1, LIPG, APOA4, CPT1A, SLC27A1, CPT1B, MGLL
